microRNA set: antigen processing and presentation of endogenous peptide antigen via MHC class I via ER pathway, TAP-independent (GO:0002486)
Species: Homo sapiens
Database: miEAA, GO Annotations indirect mature

microRNAs (425):
hsa-miR-5787, hsa-miR-557, hsa-miR-548j-3p, hsa-miR-6129, hsa-miR-548am-3p, hsa-miR-186-3p, hsa-miR-302d-3p, hsa-miR-8060, hsa-miR-4447, hsa-miR-122-5p, hsa-miR-4465, hsa-miR-615-3p, hsa-miR-518f-5p, hsa-miR-383-5p, hsa-miR-4505, hsa-miR-3183, hsa-miR-5682, hsa-miR-4511, hsa-miR-3672, hsa-miR-183-5p, hsa-miR-6785-5p, hsa-miR-4310, hsa-miR-548aj-3p, hsa-miR-6797-5p, hsa-miR-4498,
hsa-miR-200c-3p, hsa-miR-378a-5p, hsa-miR-214-5p, hsa-miR-31-5p, hsa-miR-6733-3p, hsa-miR-519b-5p, hsa-miR-767-5p, hsa-miR-7977, hsa-miR-3714, hsa-miR-17-5p, hsa-miR-4314, hsa-miR-6746-5p, hsa-miR-219b-5p, hsa-miR-1301-3p, hsa-miR-4756-3p, hsa-miR-542-5p, hsa-miR-1297, hsa-miR-1587, hsa-miR-6866-3p, hsa-miR-5694, hsa-miR-6127, hsa-miR-593-3p, hsa-miR-628-5p, hsa-miR-3147, hsa-miR-3942-3p,
hsa-miR-762, hsa-miR-95-5p, hsa-miR-7110-3p, hsa-miR-383-3p, hsa-miR-188-5p, hsa-miR-3160-3p, hsa-miR-4656, hsa-miR-6809-3p, hsa-miR-6821-5p, hsa-miR-2114-5p, hsa-miR-636, hsa-miR-377-5p, hsa-miR-200a-3p, hsa-miR-4472, hsa-miR-10a-5p, hsa-miR-30e-3p, hsa-miR-4526, hsa-miR-218-5p, hsa-miR-485-5p, hsa-miR-3192-3p, hsa-miR-6857-5p, hsa-miR-329-3p, hsa-miR-603, hsa-miR-3929, hsa-miR-7846-3p,
hsa-miR-30a-3p, hsa-miR-6833-3p, hsa-miR-6873-3p, hsa-miR-640, hsa-miR-6736-3p, hsa-miR-4786-5p, hsa-miR-4430, hsa-miR-6511a-5p, hsa-miR-4524b-3p, hsa-miR-4780, hsa-miR-5690, hsa-miR-1278, hsa-miR-4537, hsa-miR-6811-3p, hsa-miR-6742-5p, hsa-miR-6810-5p, hsa-miR-5582-5p, hsa-miR-6506-5p, hsa-miR-139-3p, hsa-miR-6780a-5p, hsa-miR-3689c, hsa-miR-6805-5p, hsa-miR-5584-5p, hsa-miR-507, hsa-miR-5001-5p,
hsa-miR-222-5p, hsa-miR-6889-5p, hsa-miR-7156-3p, hsa-miR-4755-5p, hsa-miR-141-5p, hsa-miR-3191-5p, hsa-miR-4660, hsa-miR-24-3p, hsa-miR-6504-3p, hsa-miR-204-3p, hsa-miR-520b-3p, hsa-miR-6787-3p, hsa-miR-650, hsa-miR-6769b-3p, hsa-miR-9-5p, hsa-miR-7157-5p, hsa-miR-3922-5p, hsa-miR-504-3p, hsa-miR-29b-3p, hsa-miR-5186, hsa-miR-548ax, hsa-miR-6499-5p, hsa-miR-4327, hsa-miR-582-5p, hsa-miR-520d-3p,
hsa-miR-3129-5p, hsa-miR-339-5p, hsa-miR-4302, hsa-miR-5692c, hsa-miR-6808-5p, hsa-miR-6089, hsa-miR-520c-3p, hsa-miR-3680-3p, hsa-miR-5684, hsa-miR-518c-5p, hsa-miR-495-5p, hsa-miR-20b-5p, hsa-miR-3613-3p, hsa-miR-5089-5p, hsa-miR-526a-5p, hsa-miR-8082, hsa-miR-450b-3p, hsa-miR-5088-5p, hsa-miR-7162-3p, hsa-miR-3612, hsa-miR-26b-5p, hsa-miR-296-3p, hsa-miR-6854-5p, hsa-miR-665, hsa-miR-6818-3p,
hsa-miR-3151-3p, hsa-miR-548ah-3p, hsa-miR-4478, hsa-miR-373-3p, hsa-miR-199b-3p, hsa-miR-6829-5p, hsa-miR-330-5p, hsa-miR-4534, hsa-miR-3144-5p, hsa-miR-6516-5p, hsa-miR-1257, hsa-miR-548ae-3p, hsa-miR-6847-5p, hsa-miR-3622b-5p, hsa-miR-558, hsa-miR-1304-3p, hsa-miR-6822-5p, hsa-miR-4284, hsa-miR-556-5p, hsa-miR-519d-3p, hsa-miR-9500, hsa-miR-423-3p, hsa-miR-936, hsa-miR-4789-5p, hsa-miR-448,
hsa-miR-6790-3p, hsa-miR-6840-3p, hsa-miR-449b-5p, hsa-miR-6848-3p, hsa-miR-93-5p, hsa-miR-6764-3p, hsa-miR-6832-3p, hsa-miR-6879-3p, hsa-miR-520h, hsa-miR-3691-3p, hsa-miR-2467-3p, hsa-miR-520f-3p, hsa-miR-6513-3p, hsa-miR-6817-3p, hsa-miR-4649-3p, hsa-miR-6764-5p, hsa-miR-6798-5p, hsa-miR-4493, hsa-miR-4726-3p, hsa-miR-7152-5p, hsa-miR-514a-5p, hsa-miR-3692-3p, hsa-miR-3178, hsa-miR-425-3p, hsa-miR-4731-3p,
hsa-miR-6890-3p, hsa-miR-411-5p, hsa-miR-520a-3p, hsa-miR-3151-5p, hsa-miR-106b-5p, hsa-miR-6845-3p, hsa-miR-449a, hsa-miR-450a-2-3p, hsa-miR-324-3p, hsa-miR-4652-5p, hsa-miR-5006-3p, hsa-miR-4492, hsa-miR-5047, hsa-miR-6771-5p, hsa-miR-1193, hsa-miR-6849-3p, hsa-miR-6750-5p, hsa-miR-4738-3p, hsa-miR-523-5p, hsa-miR-4716-5p, hsa-miR-148a-3p, hsa-miR-6883-5p, hsa-miR-548x-3p, hsa-miR-1910-3p, hsa-miR-548p,
hsa-miR-6821-3p, hsa-miR-668-5p, hsa-miR-34b-5p, hsa-miR-4276, hsa-miR-619-5p, hsa-miR-6886-3p, hsa-miR-5588-3p, hsa-miR-152-5p, hsa-miR-3660, hsa-miR-8089, hsa-miR-519c-5p, hsa-miR-1247-3p, hsa-miR-6133, hsa-miR-518e-5p, hsa-miR-6884-3p, hsa-miR-3689b-3p, hsa-miR-7851-3p, hsa-miR-2110, hsa-miR-1234-3p, hsa-miR-6864-3p, hsa-let-7c-5p, hsa-miR-491-5p, hsa-miR-204-5p, hsa-miR-372-3p, hsa-miR-3977,
hsa-miR-302b-3p, hsa-miR-129-1-3p, hsa-miR-3617-3p, hsa-miR-34c-5p, hsa-miR-4722-5p, hsa-miR-654-5p, hsa-miR-623, hsa-miR-5583-3p, hsa-miR-30d-3p, hsa-miR-6720-3p, hsa-miR-6777-5p, hsa-miR-3652, hsa-miR-6846-5p, hsa-miR-6778-3p, hsa-miR-1268a, hsa-miR-500b-3p, hsa-miR-6856-3p, hsa-miR-4524a-3p, hsa-miR-510-5p, hsa-miR-610, hsa-miR-302e, hsa-miR-7154-5p, hsa-miR-520e-3p, hsa-miR-10b-5p, hsa-miR-6766-5p,
hsa-miR-6728-5p, hsa-miR-199a-3p, hsa-miR-6848-5p, hsa-miR-10b-3p, hsa-miR-30b-3p, hsa-miR-519a-5p, hsa-miR-4257, hsa-miR-4787-3p, hsa-miR-33a-5p, hsa-miR-4768-3p, hsa-miR-4425, hsa-miR-3938, hsa-miR-6779-5p, hsa-miR-4772-5p, hsa-miR-92a-3p, hsa-miR-520g-3p, hsa-miR-6501-3p, hsa-miR-3192-5p, hsa-miR-6824-3p, hsa-miR-140-3p, hsa-miR-1299, hsa-miR-129-2-3p, hsa-miR-449c-5p, hsa-miR-362-3p, hsa-miR-8062,
hsa-miR-490-3p, hsa-miR-6756-5p, hsa-miR-6815-3p, hsa-miR-509-3p, hsa-miR-522-5p, hsa-miR-5692b, hsa-miR-103a-2-5p, hsa-miR-4510, hsa-miR-1915-3p, hsa-miR-6770-5p, hsa-miR-6895-3p, hsa-miR-8485, hsa-miR-6128, hsa-miR-3622b-3p, hsa-let-7e-5p, hsa-miR-3941, hsa-miR-6832-5p, hsa-miR-450b-5p, hsa-miR-326, hsa-miR-6871-3p, hsa-miR-4670-3p, hsa-miR-4801, hsa-miR-6823-5p, hsa-miR-6893-5p, hsa-miR-4684-5p,
hsa-miR-6799-5p, hsa-miR-6514-3p, hsa-miR-153-3p, hsa-miR-4772-3p, hsa-miR-455-3p, hsa-miR-889-5p, hsa-miR-3620-5p, hsa-miR-544b, hsa-miR-3689a-3p, hsa-miR-20a-5p, hsa-miR-4487, hsa-miR-6780b-3p, hsa-miR-34a-3p, hsa-miR-26a-5p, hsa-miR-4675, hsa-miR-520c-5p, hsa-miR-6765-3p, hsa-miR-29c-3p, hsa-miR-6884-5p, hsa-miR-541-3p, hsa-miR-1306-5p, hsa-miR-6825-5p, hsa-miR-3622a-3p, hsa-miR-302c-3p, hsa-miR-4728-5p,
hsa-miR-875-3p, hsa-miR-4293, hsa-miR-2392, hsa-miR-182-5p, hsa-miR-626, hsa-miR-548ao-5p, hsa-miR-302a-3p, hsa-miR-6800-3p, hsa-miR-4517, hsa-miR-2682-5p, hsa-miR-1976, hsa-miR-605-3p, hsa-miR-518d-5p, hsa-miR-4707-3p, hsa-miR-1249-5p, hsa-miR-20b-3p, hsa-miR-6513-5p, hsa-miR-6130, hsa-miR-4646-5p, hsa-miR-149-3p, hsa-miR-211-5p, hsa-miR-129-5p, hsa-miR-433-3p, hsa-miR-6847-3p, hsa-miR-484,
hsa-miR-6499-3p, hsa-miR-150-5p, hsa-miR-548aq-3p, hsa-miR-143-5p, hsa-miR-6842-3p, hsa-miR-7160-5p, hsa-miR-3191-3p, hsa-miR-3620-3p, hsa-miR-3074-5p, hsa-miR-520g-5p, hsa-miR-6768-5p, hsa-miR-6796-5p, hsa-miR-940, hsa-miR-7106-5p, hsa-miR-3175, hsa-miR-6843-3p, hsa-miR-760, hsa-miR-148b-3p, hsa-miR-6773-3p, hsa-miR-1468-3p, hsa-miR-1268b, hsa-miR-124-3p, hsa-miR-4768-5p, hsa-miR-5695, hsa-miR-1827,
hsa-miR-7107-5p, hsa-miR-4723-3p, hsa-miR-512-5p, hsa-miR-4741, hsa-miR-33b-5p, hsa-miR-769-3p, hsa-miR-197-3p, hsa-miR-200b-3p, hsa-miR-6878-3p, hsa-miR-6086, hsa-miR-517-5p, hsa-miR-323b-3p, hsa-miR-3145-5p, hsa-miR-6876-3p, hsa-miR-152-3p, hsa-miR-1273h-5p, hsa-miR-4433a-3p, hsa-miR-101-3p, hsa-miR-6126, hsa-miR-4743-5p, hsa-miR-29a-3p, hsa-miR-34a-5p, hsa-miR-4697-3p, hsa-miR-3135b, hsa-miR-6866-5p
